Organism: Homo sapiens
Source: miEAA, MNDR precursor

microRNAs (415):
hsa-mir-299, hsa-mir-30e, hsa-mir-483, hsa-mir-1245a, hsa-mir-1256, hsa-mir-495, hsa-mir-650, hsa-mir-548b, hsa-mir-577, hsa-mir-455, hsa-mir-485, hsa-mir-302e, hsa-mir-744, hsa-mir-599, hsa-mir-494, hsa-mir-19b-1, hsa-mir-632, hsa-mir-337, hsa-mir-524, hsa-mir-582, hsa-let-7d, hsa-mir-1207, hsa-mir-1271, hsa-mir-376c, hsa-mir-933,
hsa-mir-1301, hsa-mir-1227, hsa-mir-214, hsa-mir-383, hsa-mir-3940, hsa-mir-1224, hsa-mir-3151, hsa-mir-628, hsa-mir-30d, hsa-mir-10b, hsa-mir-572, hsa-mir-140, hsa-mir-9-3, hsa-mir-28, hsa-mir-378a, hsa-mir-150, hsa-mir-222, hsa-mir-155, hsa-mir-193a, hsa-mir-202, hsa-mir-17, hsa-mir-98, hsa-mir-1180, hsa-mir-187, hsa-mir-500b,
hsa-mir-185, hsa-mir-600, hsa-mir-1275, hsa-mir-425, hsa-mir-375, hsa-mir-184, hsa-mir-362, hsa-mir-874, hsa-mir-539, hsa-mir-431, hsa-let-7i, hsa-mir-635, hsa-mir-659, hsa-mir-663b, hsa-mir-199a-2, hsa-mir-27b, hsa-mir-192, hsa-mir-20a, hsa-mir-619, hsa-mir-663a, hsa-mir-195, hsa-mir-137, hsa-mir-145, hsa-mir-589, hsa-mir-338,
hsa-mir-942, hsa-mir-767, hsa-mir-146a, hsa-mir-935, hsa-mir-487b, hsa-mir-30a, hsa-mir-182, hsa-mir-499a, hsa-mir-130b, hsa-mir-542, hsa-mir-23b, hsa-mir-518e, hsa-mir-511, hsa-mir-660, hsa-mir-152, hsa-mir-147a, hsa-mir-19a, hsa-mir-506, hsa-mir-21, hsa-mir-454, hsa-mir-513b, hsa-mir-658, hsa-mir-196b, hsa-mir-193b, hsa-mir-448,
hsa-mir-378i, hsa-mir-200c, hsa-mir-1297, hsa-mir-630, hsa-mir-1229, hsa-mir-640, hsa-mir-18b, hsa-mir-500a, hsa-mir-675, hsa-mir-22, hsa-mir-369, hsa-mir-216b, hsa-mir-26b, hsa-mir-552, hsa-mir-374b, hsa-mir-34b, hsa-mir-29c, hsa-mir-29b-1, hsa-mir-151a, hsa-mir-641, hsa-mir-330, hsa-mir-301a, hsa-mir-133a-1, hsa-mir-191, hsa-mir-411,
hsa-mir-449b, hsa-mir-520g, hsa-mir-661, hsa-mir-655, hsa-mir-378b, hsa-mir-603, hsa-mir-212, hsa-mir-34c, hsa-mir-342, hsa-mir-532, hsa-mir-501, hsa-mir-769, hsa-mir-93, hsa-mir-1245b, hsa-mir-519d, hsa-mir-9-2, hsa-mir-520h, hsa-mir-423, hsa-mir-520c, hsa-mir-223, hsa-mir-10a, hsa-mir-382, hsa-mir-1469, hsa-mir-602, hsa-mir-429,
hsa-mir-92a-1, hsa-mir-384, hsa-mir-4306, hsa-mir-328, hsa-mir-302a, hsa-mir-584, hsa-mir-200b, hsa-mir-517a, hsa-mir-491, hsa-mir-432, hsa-mir-493, hsa-mir-381, hsa-mir-1181, hsa-mir-510, hsa-mir-2861, hsa-mir-520b, hsa-mir-612, hsa-mir-551a, hsa-mir-4257, hsa-mir-18a, hsa-mir-636, hsa-mir-652, hsa-mir-106a, hsa-mir-1909, hsa-mir-873,
hsa-mir-1303, hsa-mir-1179, hsa-mir-302b, hsa-mir-378g, hsa-mir-33b, hsa-mir-208b, hsa-mir-570, hsa-mir-1248, hsa-mir-32, hsa-mir-378h, hsa-mir-522, hsa-mir-638, hsa-mir-376b, hsa-mir-593, hsa-mir-126, hsa-mir-129-1, hsa-mir-409, hsa-mir-331, hsa-mir-647, hsa-mir-1266, hsa-mir-433, hsa-mir-34a, hsa-mir-3163, hsa-mir-136, hsa-mir-1322,
hsa-mir-95, hsa-mir-183, hsa-mir-646, hsa-mir-1231, hsa-mir-498, hsa-mir-605, hsa-mir-502, hsa-mir-544a, hsa-mir-211, hsa-mir-339, hsa-mir-616, hsa-mir-377, hsa-mir-488, hsa-mir-622, hsa-let-7b, hsa-mir-134, hsa-mir-452, hsa-mir-642b, hsa-mir-320e, hsa-mir-424, hsa-mir-221, hsa-mir-598, hsa-mir-708, hsa-mir-9-1, hsa-mir-611,
hsa-mir-1234, hsa-mir-1287, hsa-mir-574, hsa-mir-2355, hsa-mir-627, hsa-mir-186, hsa-mir-99b, hsa-mir-504, hsa-mir-571, hsa-let-7c, hsa-mir-1305, hsa-mir-25, hsa-mir-490, hsa-mir-20b, hsa-mir-610, hsa-mir-625, hsa-mir-204, hsa-mir-365a, hsa-mir-3186, hsa-mir-335, hsa-mir-379, hsa-mir-601, hsa-mir-199a-1, hsa-mir-346, hsa-mir-363,
hsa-mir-671, hsa-mir-633, hsa-mir-148a, hsa-mir-33a, hsa-mir-1299, hsa-mir-210, hsa-mir-519c, hsa-mir-567, hsa-mir-217, hsa-mir-508, hsa-mir-885, hsa-mir-518c, hsa-mir-1471, hsa-mir-422a, hsa-mir-922, hsa-mir-1273c, hsa-mir-575, hsa-mir-297, hsa-mir-3196, hsa-mir-367, hsa-mir-421, hsa-mir-608, hsa-mir-1290, hsa-mir-1202, hsa-mir-654,
hsa-mir-548c, hsa-mir-147b, hsa-mir-561, hsa-mir-154, hsa-mir-141, hsa-mir-31, hsa-mir-518f, hsa-mir-148b, hsa-mir-106b, hsa-mir-29a, hsa-mir-711, hsa-mir-149, hsa-mir-188, hsa-mir-507, hsa-mir-520a, hsa-mir-617, hsa-mir-27a, hsa-mir-198, hsa-mir-487a, hsa-mir-519b, hsa-mir-503, hsa-mir-132, hsa-mir-340, hsa-mir-1293, hsa-mir-944,
hsa-mir-125a, hsa-mir-371a, hsa-let-7e, hsa-mir-378f, hsa-mir-323a, hsa-mir-190a, hsa-mir-374a, hsa-mir-451b, hsa-mir-449a, hsa-mir-345, hsa-mir-127, hsa-mir-505, hsa-mir-92b, hsa-mir-216a, hsa-mir-520d, hsa-mir-325, hsa-mir-557, hsa-mir-545, hsa-mir-624, hsa-mir-760, hsa-mir-642a, hsa-mir-100, hsa-mir-518b, hsa-mir-648, hsa-mir-300,
hsa-mir-143, hsa-mir-135b, hsa-mir-142, hsa-mir-296, hsa-mir-1236, hsa-mir-1258, hsa-mir-146b, hsa-mir-373, hsa-mir-499b, hsa-mir-224, hsa-mir-718, hsa-mir-298, hsa-mir-668, hsa-mir-1915, hsa-mir-595, hsa-mir-378c, hsa-mir-378e, hsa-mir-365b, hsa-mir-190b, hsa-mir-583, hsa-mir-765, hsa-mir-1827, hsa-mir-517c, hsa-mir-527, hsa-mir-492,
hsa-mir-30b, hsa-mir-766, hsa-mir-208a, hsa-mir-3148, hsa-mir-23a, hsa-mir-1296, hsa-mir-1247, hsa-mir-614, hsa-mir-592, hsa-mir-302c, hsa-mir-591, hsa-mir-323b, hsa-mir-122, hsa-mir-629, hsa-mir-662, hsa-mir-520f, hsa-mir-197, hsa-mir-497, hsa-mir-1228, hsa-mir-144, hsa-let-7g, hsa-mir-181d, hsa-mir-99a, hsa-mir-372, hsa-mir-15a,
hsa-mir-938, hsa-mir-519e, hsa-mir-450b, hsa-mir-302f, hsa-mir-615, hsa-mir-133a-2, hsa-mir-1323, hsa-mir-520e, hsa-mir-181c, hsa-mir-130a, hsa-mir-513c, hsa-mir-361, hsa-mir-621, hsa-mir-302d, hsa-mir-205, hsa-mir-489, hsa-mir-1183, hsa-mir-370, hsa-mir-758, hsa-mir-200a, hsa-mir-523, hsa-mir-637, hsa-mir-590, hsa-mir-96, hsa-mir-139,
hsa-mir-215, hsa-mir-1286, hsa-mir-657, hsa-mir-525, hsa-mir-1249, hsa-mir-526b, hsa-mir-449c, hsa-mir-199b, hsa-mir-569, hsa-mir-324, hsa-mir-133b, hsa-mir-15b, hsa-mir-410, hsa-mir-301b, hsa-mir-544b

microRNA set: Cardiovascular disease
